# adermatoglyphia

Organism: Xenopus tropicalis
Source: Alliance of Genome Resources disease annotations
Evidence codes: IEA electronic annotation

A skin disease characterized by lack of epidermal ridges on the fingers, toes, palms and soles that has material basis in heterozygous mutation in the SMARCAD1 gene on chromosome 4q22.3.

Associated genes (1):
- smarcad1 (SNF2 related chromatin remodeling ATPase with DExD box 1): implicated via orthology, IEA based on SMARCAD1 (Hsa)

Identifier: DOID:0111357
Synonyms: absence of fingerprints; ADERM; ADG; congenital absence of fingerprints; immigration delay disease; isolated congenital adermatoglyphia
Parent terms: is a autosomal dominant disease; is a Genetic Skin Diseases
